Relations of Homo sapiens EXOC5 in curated interaction databases, through Pathway Commons

EXOC5 interacts with ACTR3B (IntAct/BioGRID) [PMID 21988832]; ADCK1 (IntAct/BioGRID) [PMID 21988832]; ARF6 (BioGRID/HPRD) [PMID 14662749]; ATG16L1 (BioGRID) [PMID 37689310]; ATP5F1B (BioGRID) [PMID 35831314]; BARD1 (IntAct/BioGRID) [PMID 25416956]; BDNF (IntAct) [PMID 32814053]; BRMS1L (IntAct/BioGRID) [PMID 25416956]; C1orf216 (IntAct/BioGRID) [PMID 32296183]; C3orf18 (BioGRID) [PMID 33961781]; C9orf78 (BioGRID) [PMID 35241646]; CA14 (IntAct/BioGRID) [PMID 26186194, 28514442, 33961781]; CBX1 (BioGRID) [PMID 35271311]; CCDC102B (IntAct/BioGRID) [PMID 25416956]; CD274 (BioGRID) [PMID 32941674]; CD40 (BioGRID) [PMID 33961781]; CD70 (BioGRID) [PMID 33961781]; CDC5L (IntAct/BioGRID) [PMID 20467437]; CDH2 (IntAct/BioGRID) [PMID 21988832]; CFTR (IntAct) [PMID 36012204]; CHCHD3 (BioGRID) [PMID 33961781]; CLEC16A (BioGRID) [PMID 36538041]; CMKLR1 (BioGRID) [PMID 33961781]; COG6 (IntAct/BioGRID) [PMID 28514442, 33961781]; CREBBP (BioGRID) [PMID 32238831].
EXOC5 interacts with CRYAB (IntAct) [PMID 32814053]; CRYBB1 (IntAct/BioGRID) [PMID 32296183]; CUL3 (BioGRID) [PMID 35563538]; DEUP1 (IntAct/BioGRID) [PMID 25416956, 32296183]; DNAAF4 (BioGRID) [PMID 26871637]; DNAJC5 (BioGRID) [PMID 33957083]; DSN1 (IntAct/BioGRID) [PMID 26186194, 28514442, 33961781]; DTNBP1 (IntAct/BioGRID) [PMID 26186194, 28514442, 33961781]; DVL2 (BioGRID) [PMID 34299191]; EDNRB (IntAct/BioGRID) [PMID 28514442, 33961781]; EDRF1 (IntAct/BioGRID) [PMID 21516116, 25416956]; EFNB1 (BioGRID) [PMID 33961781]; EGFR (BioGRID) [PMID 23956138]; ENO2 (IntAct/BioGRID) [PMID 25416956]; EPHA1 (IntAct/BioGRID) [PMID 28514442, 33961781]; ERP29 (IntAct/BioGRID) [PMID 28514442]; ESR2 (BioGRID) [PMID 29509190]; EXOC1 (IntAct/BioGRID/HPRD) [PMID 9655500, 14525976, 27173435, 28514442, 33961781, 35831314]; EXOC2 (IntAct/BioGRID/HPRD) [PMID 9655500, 14525976, 22939629, 26344197, 27173435, 35831314]; EXOC3 (IntAct/BioGRID/HPRD) [PMID 9655500, 14525976, 22939629, 26344197, 27173435, 28514442 and 2 more]; EXOC3L1 (BioGRID) [PMID 33961781]; EXOC4 (IntAct/BioGRID/HPRD) [PMID 9655500, 14525976, 22939629, 23037926, 26344197, 27173435 and 1 more]; EXOC6 (IntAct/BioGRID) [PMID 26344197, 27173435, 28514442, 32296183, 33961781, 35831314]; EXOC6B (IntAct/BioGRID) [PMID 26344197, 27173435, 32296183, 33961781]; EXOC7 (IntAct/BioGRID/HPRD) [PMID 9655500, 22939629, 26344197, 27173435, 35831314].
EXOC5 interacts with EXOC8 (IntAct/BioGRID/HPRD) [PMID 9655500, 22939629, 26344197, 27173435, 28514442, 33961781 and 1 more]; FAM234A (BioGRID) [PMID 33961781]; FGA (IntAct/BioGRID) [PMID 32296183]; FMR1 (IntAct) [PMID 31413325]; FRMD6 (IntAct/BioGRID) [PMID 25416956]; GAPDH (IntAct) [PMID 32814053]; GCGR (BioGRID) [PMID 33961781]; GGA1 (BioGRID) [PMID 33961781]; GPR17 (BioGRID) [PMID 33961781]; GPR182 (BioGRID) [PMID 33961781]; GPR45 (BioGRID) [PMID 33961781]; GYPA (BioGRID) [PMID 33961781]; HDDC3 (IntAct/BioGRID) [PMID 25416956]; HECTD1 (BioGRID) [PMID 29511261]; HGS (IntAct/BioGRID) [PMID 26871637]; HNF4A (BIND) [PMID 14988562]; HTT (IntAct) [PMID 32814053]; ICA1 (IntAct/BioGRID) [PMID 21988832]; IFT20 (BioGRID) [PMID 33961781]; IFT57 (IntAct/BioGRID) [PMID 32296183]; IL1R2 (IntAct/BioGRID) [PMID 28514442, 33961781]; IQCB1 (IntAct/BioGRID) [PMID 27173435]; IQCJ-SCHIP1 (BioGRID) [PMID 33961781]; KIFC3 (IntAct/BioGRID) [PMID 32296183]; KRT17 (BioGRID) [PMID 29859926].
EXOC5 interacts with KRT222 (BioGRID) [PMID 33961781]; KXD1 (IntAct/BioGRID) [PMID 25416956, 33961781]; LCK (BioGRID) [PMID 34079125]; LURAP1 (BioGRID) [PMID 33961781]; MAGEA3 (IntAct/BioGRID) [PMID 32296183]; MAGEA6 (IntAct/BioGRID) [PMID 25416956, 32296183]; MTX2 (BioGRID) [PMID 33961781]; NPTN (BioGRID) [PMID 33961781]; NPY2R (IntAct/BioGRID) [PMID 28514442, 33961781]; NSF (IntAct/BioGRID) [PMID 27173435]; NTRK1 (BioGRID) [PMID 25921289]; OAS1 (IntAct/BioGRID) [PMID 25416956, 25910212, 32296183]; ONECUT1 (BIND) [PMID 14988562]; OPRM1 (IntAct/BioGRID) [PMID 28514442, 33961781]; PLEKHA4 (BioGRID) [PMID 31091453]; PNKD (IntAct/BioGRID) [PMID 26186194, 28514442]; PRG4 (HPRD) [PMID 9655500, 14525976]; PRKCG (IntAct/BioGRID/HPRD) [PMID 16713569]; PRKN (BioGRID) [PMID 35509820]; PSTPIP1 (BioGRID) [PMID 26871637]; PTEN (BioGRID) [PMID 30631154]; PTK6 (IntAct/BioGRID) [PMID 25416956, 32296183]; PYCARD (IntAct/BioGRID) [PMID 25416956]; RAB11A (BioGRID) [PMID 34079125, 37232246]; RAB14 (IntAct/BioGRID) [PMID 25416956, 32296183].
EXOC5 interacts with RAB25 (BioGRID) [PMID 37232246]; RAB4A (IntAct/BioGRID) [PMID 25416956, 32296183]; RAB4B (IntAct/BioGRID) [PMID 25416956, 32296183]; RAB8A (IntAct/BioGRID) [PMID 27173435]; RALA (HPRD) [PMID 11406615]; SCHIP1 (BioGRID) [PMID 33961781]; SCN2B (IntAct/BioGRID) [PMID 26186194, 28514442, 33961781]; SEC61B (BioGRID) [PMID 23037926]; SEMA4C (BioGRID) [PMID 33961781]; SETDB1 (IntAct/BioGRID) [PMID 26186194, 28514442, 33961781]; SLC18A2 (BioGRID) [PMID 33961781]; SNCA (IntAct/BioGRID) [PMID 32814053, 36634849]; SNW1 (IntAct/BioGRID) [PMID 20467437]; SOX10 (IntAct/BioGRID) [PMID 21988832]; SPACA9 (IntAct/BioGRID) [PMID 25416956]; SPRED1 (IntAct) [PMID 32814053]; STIM1 (IntAct/BioGRID) [PMID 27173435]; STUB1 (IntAct) [PMID 32814053]; STX11 (IntAct/BioGRID) [PMID 28514442, 33961781]; STX7 (BioGRID) [PMID 34079125]; TACSTD2 (BioGRID) [PMID 33961781]; TAF1 (BIND) [PMID 12808131]; TARDBP (IntAct) [PMID 32814053]; TBX21 (IntAct/BioGRID) [PMID 21988832]; THOC1 (IntAct/BioGRID) [PMID 32296183].
EXOC5 interacts with TNPO2 (IntAct/BioGRID) [PMID 21516116, 25416956]; TRIM67 (BioGRID) [PMID 36215168]; TSC1 (IntAct) [PMID 32814053]; TTC23L (IntAct/BioGRID) [PMID 25416956]; TXLNB (IntAct/BioGRID) [PMID 25416956, 31515488]; TXNL4A (IntAct/BioGRID) [PMID 25416956]; UNC93B1 (IntAct/BioGRID) [PMID 30833792]; USP2 (IntAct/BioGRID) [PMID 32296183]; WFS1 (IntAct) [PMID 32814053]; WHAMMP3 (BioGRID) [PMID 33961781]; YWHAZ (BioGRID) [PMID 35271311]; ZNF609 (IntAct/BioGRID) [PMID 27173435]; ZRANB1 (BioGRID) [PMID 35944360].
EXOC5 is in a complex with EXOC1 (IntAct/CORUM) [PMID 11493706, 14681455, 22420621, 25964651, 26240175]; EXOC2 (IntAct/CORUM) [PMID 11493706, 14681455, 22420621, 25964651, 26240175]; EXOC3 (IntAct/CORUM) [PMID 11493706, 14681455, 22420621, 25964651, 26240175]; EXOC4 (IntAct/CORUM) [PMID 11493706, 14681455, 22420621, 25964651, 26240175]; EXOC6 (IntAct/CORUM) [PMID 11493706, 14681455, 22420621, 25964651, 26240175]; EXOC6B (IntAct) [PMID 14681455, 22420621, 26240175]; EXOC7 (IntAct/CORUM) [PMID 11493706, 14681455, 22420621, 25964651, 26240175]; EXOC8 (IntAct/CORUM) [PMID 11493706, 14681455, 22420621, 25964651, 26240175].